GO term: adenosine transport
Species: Canis lupus familiaris
Database: Gene Ontology annotations
Description: The directed movement of adenosine, adenine riboside, into, out of or within a cell, or between cells, by means of some agent such as a transporter or pore.
Identifier: GO:0032238
Parent terms: is a nucleoside transport
Aspect: biological process
Evidence codes: IEA electronic annotation

Genes annotated directly: involved in, IEA (4):
- SLC29A1 (solute carrier family 29 member 1)
- SLC29A2 (solute carrier family 29 member 2)
- SLC29A3 (solute carrier family 29 member 3)
- SLC29A4 (solute carrier family 29 member 4)
